# GOCC_RETROMER_COMPLEX

Organism: Homo sapiens
Source: MSigDB 2026.2.Hs, GO cellular component

retromer complex

Members (20):
VPS35, MAGEL2, TRIM27, DENND5A, VPS26B, SNX6, SNX5, SNX2, SNX32, SNX1, VPS29, ANKFY1, SNX8, TBC1D5, VPS26A, DCTN1, ENTR1, SNX3, SNX27, RAB7A

Exact source: GO:0030904
